Organism: Xenopus tropicalis
Source: Alliance of Genome Resources disease annotations
Evidence codes: IEA electronic annotation

Associated genes (1):
- gnrh1 (gonadotropin releasing hormone 1): implicated via orthology, IEA based on GNRH1 (Hsa), Gnrh1 (Mmu)

Disease: hypogonadotropic hypogonadism 12 with or without anosmia
A hypogonadotropic hypogonadism that has material basis in homozygous mutation in the GNRH1 gene on chromosome 8p21.
Identifier: DOID:0090072
Synonyms: familial hypogonadotrophic eunuchoidism; familial idiopathic gonadotropin deficiency; familial idiopathic gonadotrpin deficiency; FIGD; HH12; ISOLATED GNRH DEFICIENCY
Parent terms: is a autosomal recessive disease; is a hypogonadotropic hypogonadism; is a eunuchism
